Organism: Pseudomonas aeruginosa PAO1
Source: Gene Ontology annotations
Aspect: molecular function
Evidence codes: IBA biological aspect of ancestor

Genes annotated directly (2):
- phhC (aromatic amino acid aminotransferase): enables, IBA
- PA3139 (aspartate aminotransferase): enables, IBA

GO term: L-tyrosine:2-oxoglutarate transaminase activity
Catalysis of the reaction: L-tyrosine + 2-oxoglutarate = 3-(4-hydroxyphenyl)pyruvate + L-glutamate.
Identifier: GO:0004838
Synonyms: L-tyrosine-2-oxoglutarate transaminase activity; L-tyrosine:2-oxoglutarate aminotransferase activity
Parent terms: is a aromatic-amino-acid:2-oxoglutarate transaminase activity
